Organism: Homo sapiens
Source: Gene Ontology annotations
Aspect: molecular function
Evidence codes: IBA biological aspect of ancestor; IDA direct assay; IEA electronic annotation; IPI physical interaction; ISS sequence or structural similarity

Genes annotated directly (18):
- ACBD3 (acyl-CoA binding domain containing 3): enables, IPI with PRKAR1A PMID:17911601
- AKAP1 (A-kinase anchoring protein 1): enables, IPI with PRKAR2A PMID:17911601; IBA
- GSKIP (GSK3B interacting protein): enables, IPI with PRKAR2A PMID:27484798
- PRKACA: enables, IPI with PRKAR1A PMID:17911601; IPI with PRKAR2A PMID:17911601; IPI with PRKAR1A PMID:21812984; IPI with PRKAR1A (occurs in sperm) PMID:21812984; 5 more
- SPATC1L (spermatogenesis and centriole associated 1 like): enables, IBA; IEA
- AKAP9 (A-kinase anchoring protein 9): enables, IPI with PRKAR2A PMID:17911601; IDA PMID:21502359; IBA
- AKAP11 (A-kinase anchoring protein 11): enables, IEA
- KCNQ1 (potassium voltage-gated channel subfamily Q member 1): enables, IDA (occurs in heart) PMID:11799244
- AKAP7 (A-kinase anchoring protein 7): enables, IBA; IEA
- AKAP14 (A-kinase anchoring protein 14): enables, IPI with PRKAR2A PMID:12475942; IBA
- RYR2 (ryanodine receptor 2): enables, IDA PMID:10830164
- AKAP19 (A-kinase anchoring protein 19): enables, IEA
- AKAP6 (A-kinase anchoring protein 6): enables, ISS
- ARFGEF1 (ARF guanine nucleotide exchange factor 1): enables, IDA PMID:12571360; IEA
- ARFGEF2 (ARF guanine nucleotide exchange factor 2): enables, IDA PMID:12571360; IEA
- EZR (ezrin): enables, IPI with PRKAR1A PMID:17911601; IPI with PRKAR2A PMID:17911601
- AKAP8 (A-kinase anchoring protein 8): enables, IPI with PRKAR2A PMID:17911601; IBA; IEA
- AKAP5 (A-kinase anchoring protein 5): enables, IPI with PRKAR2A PMID:17911601; IDA PMID:21502359; IBA

Genes annotated directly: enables, IBA (6):
WASF2, PRRC1, TDRD10, AKAP8L, WASF3, WASF1

GO term: protein kinase A regulatory subunit binding
Binding to one or both of the regulatory subunits of protein kinase A.
Identifier: GO:0034237
Synonyms: PKA regulatory subunit binding
Parent terms: is a protein kinase A binding
